Organism: Candida albicans SC5314
Source: Gene Ontology annotations
Aspect: biological process
Evidence codes: IBA biological aspect of ancestor

Genes annotated directly (1):
- GUT1 (glycerol kinase): involved in, IBA

Further genes annotated to more specific terms (8):
- AYR1 (acylglycerone-phosphate reductase)
- AYR2 (Ayr2p)
- CAALFM_C201920CA (uncharacterized protein)
- CAALFM_C303760WA (diacylglycerol O-acyltransferase)
- CAALFM_C304350CA (uncharacterized protein)
- CAALFM_C400950CA
- LRO1 (phospholipid:diacylglycerol acyltransferase)
- SMP2 (phosphatidate phosphatase)

GO term: triglyceride metabolic process
The chemical reactions and pathways involving triglyceride, any triester of glycerol. The three fatty acid residues may all be the same or differ in any permutation. Triglycerides are important components of plant oils, animal fats and animal plasma lipoproteins.
Identifier: GO:0006641
Synonyms: triacylglycerol metabolic process; triacylglycerol metabolism; triglyceride metabolism
Parent terms: is a acylglycerol metabolic process
Child terms with annotated genes: triglyceride mobilization (2); triglyceride biosynthetic process (3); triglyceride catabolic process (3)
